# CREST syndrome

Organism: Mus musculus
Source: Alliance of Genome Resources disease annotations
Evidence codes: IEA electronic annotation

A syndrome characterized by calcinosis, Raynaud's phenomeno, esophageal dysmotility, sclerodactyly and telangiectasia.

Associated genes (2):
- Cenpc1 (centromere protein C1): implicated via orthology, IEA based on CENPC (Hsa)
- Fbn1 (fibrillin 1): implicated via orthology, IEA based on FBN1 (Hsa)

Identifier: DOID:0060218
Synonyms: Calcinosis, Raynaud's phenomenon, Esophageal dismobility, Sclerodactyly, Telangiectasia Syndrome; Calcinosis Raynaud Phenomenon Sclerodactyly Telangiectasia; CREST syndromes; CRST Syndrome; CRST syndromes
Parent terms: is a Raynaud disease; is a telangiectasis; is a limited scleroderma; is a calcinosis; is a syndrome; is a dyskinesia of esophagus
